Korean AML patients
Homo sapiens, Enrichr library Enrichr Users Contributed Lists 2020

Set type: gene lists contributed by users
Resource: https://maayanlab.cloud/Enrichr

Genes (574):
TRIM77, OR10G9, ZNF708, EXOC6B, LILRB2, RUMY4, OR1E3, CYP2D6, ZNF536, KRTAP9-9, MYO5B, AKAP9, CEACAM1, SETD5, WASH3P, SLC34A3, HYAL1, PSG8, FAM90A24, PRR23B, OR5H15, ZNF347, NFX1, RHPN2P1, SULT1A1,
RAD21, TRA2B, HERC2, KSR2, FAM90A8, PSG3, CGB8, TTN, CD248, CACNA1G, BCR, NOTCH4, HSPG2, OXCT2, PCSK5, VPS41, LILRA2, FPR2, PRB2, FBXW4, TASP1, TRIM64, CFHR2, FBXW10B, DUSP8,
KRTAP9-7, SEL1L2, LRIG3, YAP1, POU6F2, OR1E1, DNAH17, MYH8, SLC45A1, OR2T35, KRT9, GPR132, AMACR, OR2T8, SLC7A6, FAM90A2P, FGF13, CHRFAM7A, MAP1LC3B, CFHR1, TNPO3, DMRT1, ZNF595, PRICKLE2, FAT4,
ZFHX3, PSG7, ANKHD1-EIF4EBP3, ZNF718, PLG, SIT1, SYT15, KRTAP10-11, JAKMIP1, FAM90A27P, HMGXB4, STAMBPL1, LMO7, HABP4, SCGB1C1, RUMY2, RCOR3, MUC13, FLNB, EBF3, GPRIN1, P2RY1, PDK3, SCGB1C2, FAM90A15,
SLC7A13, KRT5, UBP1, NRCAM, U2AF1, SYNE2, HBG2, FAM90A9, LILRB5, NDUFB3, NUP54, EMP3, GEMIN6, IL11, WDR87, CACNB4, DPP8, AP1G2, HEATR5A, KRTAP10-4, CACNG6, OR4N5, DZANK1, DHDH, FOXD4,
PLCB1, MORC2, OR2J1, PTCD2, ZNF284, CLEC18C, PANK3, ATP6V1H, FAM90A18, TENM2, SEMA5B, EFEMP1, NOP16, FSIP2, KSR1, MRPL44, OR4L1, DPY19L2, USH2A, KRTAP9-3, ANKHD1, ADAMTS7, MTUS1, BMPER, ALG10B,
OR3A3, POU2AF1, DCAF4L2, TRIM49B, FOXD4L6, CDCP2, MDGA2, EPHA6, DPP6, PARD3, HTRA2, MICA, NOTCH2, RUMY3, RETSAT, RUMY1, COL11A1, TBC1D30, CS, HIRA, DPY19L2P1, LILRB1, ZNF117, FCER2, NRAS,
MYRF, TRPM1, CLEC1A, FCGR3B, PRH2, RPS6KA2, IGLL1, ARID5B, KCNH1, FLII, TBC1D9, OR2T2, PIKFYVE, ADGB, TBC1D32, MADCAM1, ZSCAN5B, TRIM49, POLR2E, BNC2, LRRTM3, ASTN1, GNAQ, XIRP2, CACNA1F,
TMPRSS13, RGMA, ZNF521, KIF17, NELL2, CHEK2, RBM5, ATP9A, AP3S1, CGB5, NYNRIN, FRMPD2, PGM3, CFDP1, FAM90A22, SULT1A2, KRTAP10-2, MUC2, RYR3, EPHA1, DCAF4L1, LILRA1, TRIM64C, ZNF490, BRWD1,
ZNF221, UNC79, CCDC88C, SNRK, CECR2, MDN1, ADAMTS5, TRRAP, MOS, SULT1A4, RIT1, ARFGAP2, ZHX2, FCGR3A, ZNF732, FZD9, SULT1A3, TIMD4, EPPK1, COL6A3, CGB2, OR2J2, NELFE, ZZZ3, MBD4,
DLG3, CHIA, FAM90A26, FAM90A5, EP300, KRTAP4-5, MON2, TRIM50, KRTAP4-3, RASGEF1B, FAM90A23, TTLL3, MTNR1B, KRTAP4-11, CELSR3, DBN1, FBXW10, UBR3, LRP1B, CC2D2A, FNDC1, STAG2, RANBP2, VSTM4, OR5H1,
KRT8, PCDHGA5, ASAP1, RUNX1, OR2T29, RBMX, IKBKB, ZNF90, ADAMTSL5, KCNA5, CYP4A22, COL15A1, MST1, FEZ1, UBE2I, MYD88, RHPN2, CPS1, POLL, BBS9, NDN, NF1, PSG6, TRIM49C, SPRR3,
ASXL1, CENPI, SHROOM4, FANCD2, ZNF728, KRTAP10-9, ZNF665, PSG4, OR4C12, FAM90A10, NARF, PCSK1, AUTS2, MARCKS, DDX12P, LILRA3, PIK3AP1, BTAF1, DYNLRB1, EHMT1, CEP164, AQP12A, KRTAP10-5, DCAF4, THSD7B,
ZNF423, MKI67, FAM90A17, ACTC1, PNISR, OR5H2, RBM19, OR5H8, OR2T33, CYP4F3, OR2T5, TRIM43, FAM90A14, OR6C76, OR2J3, NR4A1, CENPF, CSNK2A3, KRTAP9-4, PCDHGA3, MTMR3, CSMD3, FAM90A16, ODF1, TENM4,
PRB1, PRH1, ATP2C2, GRIK2, MUC5B, KRTAP9-8, PHF13, KRT84, OR3A1, FAM90A7, CEACAM6, C3, MAP2K3, TLL2, ALG10, OR4C5, DDX42, IRS1, UBR5, WASH6P, FAM90A13, ZSCAN5DP, UBQLN2, CNGA3, CYP4A11,
RASGRF2, PGR, ATAD3C, DKK2, FRMPD2B, OR7A2P, NXPE4, RPL10A, CD46, SRPK3, OR10G8, SPEG, GRN, FAM90A19, MYO3A, CLEC18B, OR2T12, IGLL5, SCARA5, CACNA1E, TYRO3, RPRD2, NXT2, CEACAM5, HAUS5,
CHRNA7, KRTAP10-3, KRTAP9-2, TRAPPC10, GREB1, CLEC18A, KRTAP9-6, NPM1, DPY19L2P2, PSG9, WDR20, KCNH5, ASIC4, FOLR2, IDH1, EHMT2, KRAS, ZNF726, PHC1, OR10G4, IFITM3, SLC39A14, GATA2, ZSCAN5A, MST1L,
FAM90A12, TRIM51G, ATP7B, MAP1LC3B2, DNMT3A, NAA35, PSG1, XIRP1, SLC12A4, PCMTD1, WASH2P, PLCG1, TRIM43B, PRR23C, CAMK2N2, ZMIZ2, ATP8B2, LPCAT1, PHF5A, GABRA5, PRB3, DDX11, FAM90A20, FOLR3, CHCHD4,
ITPR3, LILRA6, WNT16, FAT1, DCTN2, KRTAP29-1, CNTNAP3C, MICB, SVIL, CUL9, FPR3, RPS6KA1, ABCC5, GEN1, HYDIN, FAM187B, CGB1, IFITM2, RHOD, FOXJ1, PARP4, SPTBN5, KMT2C, CR2, CILP,
WASHC1, CYP2D7, CD6, CNTNAP3B, EPB41L4B, PER1, SHPRH, FOXD4L3, TRIM51, ADAM12, SCAP, ZSCAN5C, FLT3, ERMARD, FBXO25, PRB4, KRTAP10-10, LRRC4C, CDC27, IGSF1, TNFRSF1B, MSH5, CGB7, HBG1, OR2T4,
BIN2, OTUD6A, LILRA4, FOXD4L5, NT5C3A, LHFPL1, PCDHGA6, PRRT2, TACC2, FOXD4L4, TRIM64B, KRTAP10-12, PFKL, CEACAM7, ARID3A, RNF19B, FOXD4L1, TRIM49D1, ZNF317, SYT15B, AQP12B, MBNL2, HMCN1, GAS2L1, FAM90A1,
ZNF716, PRR23A, MED12L, NPY2R, CWH43, TDG, MDGA1, VRK3, TM4SF20, NTS, SLC9B1, CSNK2A1, ZNF160, SLC3A1, CNTNAP3, CCT7, CGB3, GAST, NAA25, WASH4P, SMC3, DDX11L8, PHF12, PTPRT, TNN,
SBDS, HAGHL, RIMS2, ATAD3A, NSUN6, ATAD3B, ZCCHC14, KRTAP10-6, NMRAL1, EPHA3, OR5D18, SLC18A2, NCK2, TRIM49D2, YARS2, KRTAP10-1, AK9, OR52B4, PTPRF, SLC5A4, KRTAP10-8, BTG3, TSC2, LHB
